Organism: Homo sapiens
Source: PANTHER Pathway, Enrichment Map gene sets

Genes (65):
ADCY10 CACNA1A CACNA1B CACNA1E CACNB1 GNAI1 GNAI2 GNAI3 GNB1 GNB2 GNB3 GNB4 GNB5 GNG10 GNG3 GNG4 GNG5 GNG7 GNG8 GNGT2 GRIA1 GRIA2 GRIA3 GRIA4 GRIK1
GRIK2 GRIK3 GRIK4 GRIK5 GRIN1 GRIN2A GRIN2B GRIN2C GRIN2D GRIN3A GRM1 GRM4 GRM5 GRM6 GRM7 GRM8 PRKACA PRKACB PRKACG PRKAR1A PRKAR1B PRKAR2A PRKAR2B PRKX SLC17A7
SLC1A1 SLC1A2 SLC1A3 SLC1A6 SLC1A7 SNAP23 SNAP25 SNAP29 STX1A STX1B VAMP1 VAMP2 VAMP3 VAMP8 VTI1A

Pathway: Metabotropic glutamate receptor group III pathway
Identifier: P00039
